Gene list: MP_SHORT_VERTEBRAL_COLUMN
Species: Mus musculus
Database: MSigDB 2026.2.Mm, Mammalian Phenotype Ontology
Description: decreased rostral-caudal length of the complete structure forming the rostral-caudal axis of the skeleton formed from the alternating segments of vertebra and intervertebral discs which support the spinal cord
Exact source: MP:0004704

Members (16):
Nsdhl, Smarcal1, Fkbp8, Mesp2, Chuk, Fgfr3, Tnfsf11, Gnptab, Acan, Npr2, Dll3, Tnni2, Col2a1, Wnt5a, Lbx1, Nkx3-2
